GO term: calmodulin-dependent protein phosphatase activity
Species: Nakaseomyces glabratus CBS 138
Database: Gene Ontology annotations
Description: Catalysis of the reaction: protein serine/threonine phosphate + H2O = protein serine/threonine + phosphate, dependent on the presence of calcium-bound calmodulin.
Identifier: GO:0033192
Synonyms: calcium- and calmodulin-dependent protein phosphatase activity; calcium/calmodulin-dependent protein phosphatase activity
Parent terms: is a calcium-dependent protein serine/threonine phosphatase activity
Aspect: molecular function
Evidence codes: IEA electronic annotation

Genes annotated directly (1):
- CNA1: enables, IEA
